Organism: Homo sapiens
Source: Harmonizome dataset Pathway Commons Protein-Protein Interactions
Set type: interacting protein
Association: protein-protein associations from low-throughput or high-throughput protein-protein interaction data
Measurement: association by data aggregation

Genes (33):
FOXK1 PRDM1 APP SUMO3 KAT2A IRF1 SUMO2 IRF2BP1 HMGN1 PPP3CB HCFC2 PPP3CA STAT1 EP300 ATG7 MDM2 FKBP7 UBC HCFC1 HMGB1 HSP90AA1 IRF2BP2 KAT2B BRD7 AP5Z1
PRKACA IRF8 FOXK2 NFKB1 CSNK2A1 RELA IRF2BPL HSP90AB1

Set: IRF2
interferon regulatory factor 2. IRF2 encodes interferon regulatory factor 2, a member of the interferon regulatory transcription factor (IRF) family. IRF2 competitively inhibits the IRF1-mediated transcriptional activation of interferons alpha and beta, and presumably other genes that employ IRF1 for transcription activation. However, IRF2 also functions as a transcriptional activator of histone H4. [provided by RefSeq, Jul 2008] (NCBI Entrez Gene Database, 3660)
Link: http://www.ncbi.nlm.nih.gov/gene/3660
